Gene list: glycosylceramide biosynthetic process
Species: Homo sapiens
Database: Harmonizome dataset GO Biological Process Annotations 2025
Description: The chemical reactions and pathways resulting in the formation of glycosylceramides, any compound formed by the replacement of the glycosidic hydroxyl group of a cyclic form of a monosaccharide (or derivative) by a ceramide group. (Gene Ontology, GO_0046476)
Link: http://amigo.geneontology.org/amigo/term/GO:0046476
Set type: biological process
Association: gene-biological process associations from curated gene annotations
Measurement: association by literature curation

Genes (7):
- B3GALT1 (beta-1,3-galactosyltransferase 1)
- B3GALT2 (beta-1,3-galactosyltransferase 2)
- B4GALT3 (beta-1,4-galactosyltransferase 3)
- FA2H (fatty acid 2-hydroxylase)
- GAL3ST1 (galactose-3-O-sulfotransferase 1)
- UGCG (UDP-glucose ceramide glucosyltransferase)
- UGT8 (UDP glycosyltransferase 8)
